Cell type: Pillar cell, Cochlear duct
Species: Mus musculus
Database: CellMarker 2.0
Cell Ontology: CL:1000191
Papers: Mapping the regulatory landscape of auditory hair cells from single-cell multi-omics data. Genome research 2021 (PMID 33837132)
Tissue: Cochlear duct
Condition: normal

Marker genes (3):
- Fgfr3 (fibroblast growth factor receptor 3): experiment (PMID 33837132)
- Prox1 (prospero homeobox 1): experiment (PMID 33837132)
- Hes5 (hes family bHLH transcription factor 5): experiment (PMID 33837132)
